Therapeutic Target Database, successful target

Drugs by highest clinical status
Approved: Fotemustine (inhibitor)
Phase 3: Spermidine (inhibitor)
Patented: PMID27977313-Compound-18 (inhibitor); Triazole gold complexe 1 (inhibitor); 4-aryl quinol derivative 2 (inhibitor); PMID27977313-Compound-46 (inhibitor); Triazole gold complexe 2 (inhibitor); PMID27977313-Compound-48 (inhibitor); 4-aryl quinol derivative 4 (inhibitor); PMID27977313-Compound-31 (inhibitor); Palmarumycin derivative 4 (inhibitor); Binuclear gold(I) compound 1 (inhibitor); PMID27977313-Compound-17 (inhibitor); 4-aryl quinol derivative 7 (inhibitor); PMID27977313-Compound-32 (inhibitor); Metal complex derivative 3 (inhibitor); 4-aryl quinol derivative 3 (inhibitor); PMID27977313-Compound-27 (inhibitor); Metal complex derivative 1 (inhibitor); PMID27977313-Compound-8 (inhibitor); PMID27977313-Compound-5 (inhibitor); PMID27977313-Compound-45 (inhibitor); Terpyridineplatinum(II) complexe 5 (inhibitor); Binuclear gold(I) compound 3 (inhibitor); PMID27977313-Compound-7 (inhibitor); Palmarumycin derivative 1 (inhibitor); Bis-sulfonamide derivative 1 (inhibitor); Acyl oxymethyl acrylamide ester derivative 2 (inhibitor); PMID27977313-Compound-44 (inhibitor); Terpyridineplatinum(II) complexe 1 (inhibitor); PMID27977313-Compound-47 (inhibitor); Benzisoselenazolone difluorocytidine derivative 1 (inhibitor); PMID27977313-Compound-42 (inhibitor); 4-aryl quinol derivative 1 (inhibitor); PMID27977313-Compound-19 (inhibitor); PMID27977313-Compound-Figure4b (inhibitor); PMID27977313-Compound-Figure6C (inhibitor); Triazole gold complexe 3 (inhibitor); PMID27977313-Compound-29 (inhibitor); PMID27977313-Compound-39 (inhibitor); PMID27977313-Compound-28 (inhibitor); Disulfide compound 2 (inhibitor); Terpyridineplatinum(II) complexe 2 (inhibitor); Bis-sulfonamide derivative 2 (inhibitor); Golden phosphorous acetyletic compound 3 (inhibitor); PMID27977313-Compound-6 (inhibitor); PMID27977313-Compound-30 (inhibitor); Palmarumycin derivative 2 (inhibitor); PMID27977313-Compound-43 (inhibitor); 4-aryl quinol derivative 5 (inhibitor); Metal complex derivative 2 (inhibitor); Binuclear gold(I) compound 2 (inhibitor); Disulfide compound 1 (inhibitor); Palmarumycin derivative 3 (inhibitor); Golden phosphorous acetyletic compound 2 (inhibitor); Terpyridineplatinum(II) complexe 3 (inhibitor); Terpyridineplatinum(II) complexe 4 (inhibitor); Golden phosphorous acetyletic compound 1 (inhibitor); Acyl oxymethyl acrylamide ester derivative 1 (inhibitor)
Investigative: 3-formyl-4-phenyl-1,2,5-oxadiazole 2-oxide (inhibitor); Bis(2,4-dinitrophenyl)sulfane (inhibitor); 4,6-dinitrobenzo[c][1,2,5]thiadiazole (inhibitor); 5,8-Dihydroxy-1,4-naphthoquinone (inhibitor); Flavin-Adenine Dinucleotide (inhibitor)

Function: Isoform 1 may possess glutaredoxin activity as well as thioredoxin reductase activity and induces actin and tubulin polymerization, leading to formation of cell membrane protrusions. Isoform 4 enhances the transcriptional activity of estrogen receptors alpha and beta while isoform 5 enhances the transcriptional activity of the beta receptor only. Isoform 5 also mediates cell death induced by a combination of interferon-beta and retinoic acid.
EC number: EC 1.8.1.9
Class: Sulfur donor oxidoreductase
Synonyms: Thioredoxin reductase TR1; Thioredoxin reductase 1, cytoplasmic; KM-102-derived reductase-like factor; KDRF; Gene associated with retinoic and interferon-induced mortality 12 protein; Gene associated with retinoic and IFN-induced mortality 12 protein; GRIM12; GRIM-12
Gene: TXNRD1
Target: Cytoplasmic thioredoxin reductase (TXNRD1)
